respiratory growth: normal rate (iron trichloride)
Saccharomyces cerevisiae S288C, Saccharomyces Genome Database phenotype annotations

Parent terms: is a respiratory growth: normal rate

Genes whose perturbation gives this phenotype (1):
- GEF1 (Gef1p): unspecified, classical genetics, YP acetate PMID:7505388; unspecified, classical genetics, YP ethanol PMID:7505388; unspecified, classical genetics, YP glycerol PMID:7505388; 2 more
